Organism: Mus musculus
Source: miEAA, GO Annotations mature

microRNAs (1):
- mmu-miR-133a-3p

microRNA set: regulation of ventricular cardiac muscle cell membrane repolarization (GO:0060307)
